Organism: Bos taurus
Source: Gene Ontology annotations
Aspect: cellular component
Evidence codes: IBA biological aspect of ancestor; IEA electronic annotation; ISS sequence or structural similarity

Genes annotated directly (4):
- DDX4 (DEAD-box helicase 4): located in, ISS
- GTSF1 (gametocyte specific factor 1): is active in, IEA
- MAEL (maelstrom spermatogenic transposon silencer): is active in, IBA | located in, ISS
- TDRD9 (tudor domain containing 9): located in, IEA

GO term: piP-body
A P granule that contains the PIWIL4-TDRD9 module, a set of proteins that act in the secondary piRNA pathway.
Identifier: GO:0071547
Parent terms: is a P granule
